Compound: N-Omega-Propyl-L-Arginine
Species: Homo sapiens
Database: Probes & Drugs

Targets (7):
- KDM4E (lysine demethylase 4E): biochemical pActivity 4.45
- CYP2C9 (cytochrome P450 family 2 subfamily C member 9): biochemical pActivity 5.4
- CYP2D6 (cytochrome P450 family 2 subfamily D member 6 (gene/pseudogene)): biochemical pActivity 5.1
- NOS1 (nitric oxide synthase 1): inhibitor; biochemical pActivity 6.26
- CYP1A2 (cytochrome P450 family 1 subfamily A member 2): biochemical pActivity 4.5
- DDAH1 (dimethylarginine dimethylaminohydrolase 1): biochemical pActivity 4.05; cellular pActivity 4.05
- CYP2C19 (cytochrome P450 family 2 subfamily C member 19): biochemical pActivity 5.7
